mitochondrial protein import pathway
Homo sapiens, Rat Genome Database Pathway Ontology annotations

Mitochondria are essential organelles that provide most of the ATP fuel for the cell, are the site of several important metabolic pathways and play essential roles in calcium storage, signaling and apoptosis. Of the many proteins involved, only 13 are encoded in the mammalian mitochondrial DNA. The remaining ~99% of mitochondrial proteins are translocated from the cytosol via a complex, multicomponent pathway system. Mitochondria-encoded proteins are translocated from the mitochondrial matrix into the inner mitochondrial membrane by a single system.

Identifier: PW:0001962
Parent terms: is a protein transport pathway; part of mitochondria homeostasis pathway
Child terms with annotated genes: presequence pathway of mitochondrial protein import (24); carrier pathway of mitochondrial protein import (11); intermembrane space assembly pathway of mitochondrial protein import (3); beta-barrel pathway of mitochondrial protein import (15); alpha-helical insertion pathway of mitochondrial protein import (1)
Evidence codes: TAS traceable author statement

Genes annotated directly (7):
- APOO (apolipoprotein O): contributes to, TAS PMID:23109542
- APOOL (apolipoprotein O like): contributes to, TAS PMID:23109542
- CHCHD3 (coiled-coil-helix-coiled-coil-helix domain containing 3): contributes to, TAS PMID:23109542
- CHCHD6 (coiled-coil-helix-coiled-coil-helix domain containing 6): contributes to, TAS PMID:23109542
- IMMT (inner membrane mitochondrial protein): contributes to, TAS PMID:23109542
- MICOS10 (mitochondrial contact site and cristae organizing system subunit 10): contributes to, TAS PMID:23109542
- OXA1L (OXA1L mitochondrial inner membrane insertase): TAS PMID:25633533

Further genes annotated to more specific terms (36):
- TIMM8A (translocase of inner mitochondrial membrane 8A)
- SAMM50 (SAMM50 sorting and assembly machinery component)
- HSPA9 (heat shock protein family A (Hsp70) member 9)
- TOMM6 (translocase of outer mitochondrial membrane 6)
- GRPEL1 (GrpE like 1, mitochondrial)
- IMMP1L (inner mitochondrial membrane peptidase subunit 1)
- IMMP2L (inner mitochondrial membrane peptidase subunit 2)
- TIMM50 (translocase of inner mitochondrial membrane 50)
- XPNPEP3 (X-prolyl aminopeptidase 3)
- GFER (growth factor, augmenter of liver regeneration)
- CHCHD4 (coiled-coil-helix-coiled-coil-helix domain containing 4)
- TOMM7 (translocase of outer mitochondrial membrane 7)
- TOMM40 (translocase of outer mitochondrial membrane 40)
- TIMM23 (translocase of inner mitochondrial membrane 23)
- TIMM21 (translocase of inner mitochondrial membrane 21)
- TIMM9 (translocase of inner mitochondrial membrane 9)
- TIMM22 (translocase of inner mitochondrial membrane 22)
- TIMM17A (translocase of inner mitochondrial membrane 17A)
- TIMM13 (translocase of inner mitochondrial membrane 13)
- PMPCA (peptidase, mitochondrial processing subunit alpha)
- TOMM20 (translocase of outer mitochondrial membrane 20)
- TIMM8B (translocase of inner mitochondrial membrane 8 homolog B)
- PAM16 (presequence translocase associated motor 16)
- DNAJC19 (DnaJ heat shock protein family (Hsp40) member C19)
- MTX1 (metaxin 1)
- TIMM10B (translocase of inner mitochondrial membrane 10B)
- TOMM22 (translocase of outer mitochondrial membrane 22)
- MTX2 (metaxin 2)
- TOMM70 (translocase of outer mitochondrial membrane 70)
- MIPEP (mitochondrial intermediate peptidase)
- TOMM5 (translocase of outer mitochondrial membrane 5)
- GRPEL2 (GrpE like 2, mitochondrial)
- ROMO1 (reactive oxygen species modulator 1)
- TIMM44 (translocase of inner mitochondrial membrane 44)
- PMPCB (peptidase, mitochondrial processing subunit beta)
- TIMM10 (translocase of inner mitochondrial membrane 10)
